Organism: Homo sapiens
Source: Harmonizome dataset Pathway Commons Protein-Protein Interactions
Set type: interacting protein
Association: protein-protein associations from low-throughput or high-throughput protein-protein interaction data
Measurement: association by data aggregation

Genes (109):
MAP1B, RANBP9, PRMT5, SPTAN1, KIF26A, NOLC1, POLR1A, ARRB2, MPRIP, P4HB, ARR3, CKAP4, YWHAH, HSPA8, SAG, MYL12B, TPM4, PKM, TCOF1, ZRANB2, SRRM2, LRP4, DGKE, ALYREF, RPS3A,
SF3B2, CALD1, WDR77, CNGA3, ATP5F1B, HNRNPA3, GSN, TUBB2A, NUCLEOLIN, HSP90AA1, EEF1A2, FLNA, CSN2, H4C6, DGKZ, H1-2, PPM1A, RGS3, H2AC21, YWHAQ, SCYL2, HSPA9, UBA52, PPM1B, MYH9,
POTEKP, H2BC17, MYH1, TUBA1C, HSPA5, RAB11FIP5, DKC1, ACTA1, H3-3A, RAB1A, YBX1, SNRPD1, ROCK1, POLR1E, POLR1G, SDC3, ARRB1, RPS17, NOP10, LIMA1, EIF4B, NPM1, YWHAE, ANXA2, PTCH2,
CLTC, ACTB, YES1, HNRNPK, DHRS2, RPL22, PFKFB3, AP3D1, CLTA, APLP1, RBM10, IGF2BP2, TUBA4A, HNRNPM, BCLAF1, CALM1, LRP1B, TUBB, THRAP3, VIM, YWHAG, ATR, STK38, YWHAB, TMPO,
POLR1C, ACTBL2, YWHAZ, UBB, DNM1, FASN, ATP5F1A, TUBA3C, DGKG

Set: CPA1
carboxypeptidase A1 (pancreatic). This gene encodes a member of the carboxypeptidase A family of zinc metalloproteases. This enzyme is produced in the pancreas and preferentially cleaves C-terminal branched-chain and aromatic amino acids from dietary proteins. This gene and several family members are present in a gene cluster on chromosome 7. Mutations in this gene may be linked to chronic pancreatitis, while elevated protein levels may be associated with pancreatic cancer. [provided by RefSeq, Jan 2015] (NCBI Entrez Gene Database, 1357)
Link: http://www.ncbi.nlm.nih.gov/gene/1357
